Organism: Homo sapiens
Source: DisGeNET, all sources
Class: Neoplastic Process

Score below 0.1, mostly text-mined (21):
FGFR1, NRAS, PDGFRB, ZMYM2, ALB, BCL2, CD33, CR2, TLX1, ICAM1, JAK2, KIT, MPO, NINJ1, NOTCH1, PDGFRA, PTPN11, TPR, SEC31A, TRAJ61, C12orf42

Disease: Adult T Lymphoblastic Lymphoma
UMLS: C1332213
